response to stress
Bos taurus, Gene Ontology annotations

Any process that results in a change in state or activity of a cell or an organism (in terms of movement, secretion, enzyme production, gene expression, etc.) as a result of a disturbance in organismal or cellular homeostasis, usually, but not necessarily, exogenous (e.g. temperature, humidity, ionizing radiation).

Identifier: GO:0006950
Parent terms: is a response to stimulus
Child terms with annotated genes: response to hypoxia (87); response to ischemia (9); defense response (706); response to osmotic stress (21); response to oxidative stress (177); response to sterol depletion (9); response to heat (51); response to cold (19); response to wounding (158); negative regulation of translational initiation in response to stress (2); positive regulation of translational initiation in response to stress (2); cellular response to stress (967); multicellular organismal response to stress (23); response to fluid shear stress (18); response to topologically incorrect protein (69); response to starvation (118); response to nitrosative stress (2); response to hydrostatic pressure (2); response to hyperoxia (1); response to caloric restriction (3); stress response to metal ion (14); stress response to acid chemical (1)
Aspect: biological process
Further genes annotated only to more specific terms: 1839
Evidence codes: IBA biological aspect of ancestor; IEA electronic annotation; ISS sequence or structural similarity

Genes annotated directly (1):
- GDPGP1 (GDP-D-glucose phosphorylase 1): involved in, ISS; IBA; IEA

Genes annotated directly: involved in, IEA (55):
A0A3Q1LMI6 A0A3Q1LPD3 A0A3Q1LRT3 A0A3Q1LUH5 A0A3Q1LVU4 AGER ALOX5 APOA4 APOD BCL2L1 BCL3 CSF1R CUL3 DEFB121 DEFB122 DEFB122A DEFB123 DNAJA3 EIF2AK1 EPHA2 EPO F7 GGT5 HDAC6 HYOU1
IFNB1 IFNB2 IFNB3 IKBKE IL1A LOC100913176 LOC112441471 LOC112447878 LOC525550 LOC784525 LOC786987 MAP1LC3C MAP2K7 MCHR1 MLH1 MUTYH NFAT5 NUDT15 P2RX4 PINK1 RASA3 RESTB STXBP4 TIGAR TMEFF2
UBD UBXN6 UHRF1 WIPI2 YARS1
